GO term: intracellular copper ion homeostasis
Species: Saccharomyces cerevisiae S288C
Database: Gene Ontology annotations
Description: A homeostatic process involved in the maintenance of a steady state level of copper ions within a cell.
Identifier: GO:0006878
Synonyms: cellular copper ion homeostasis
Parent terms: is a intracellular monoatomic cation homeostasis; is a copper ion homeostasis
Aspect: biological process
Evidence codes: IBA biological aspect of ancestor; IDA direct assay; IEA electronic annotation; IGI genetic interaction; IMP mutant phenotype

Genes annotated directly (19):
- COA6 (Coa6p): involved in, IMP PMID:24549041
- HAA1 (Haa1p): involved in, IBA
- GEF1 (Gef1p): involved in, IMP PMID:9520490; IMP PMID:9614122
- SLF1 (Slf1p): involved in, IMP PMID:8628314
- SMF1 (divalent metal ion transporter SMF1): involved in, IGI with BSD2 PMID:9115231
- HHT2 (histone H3): involved in, IMP (part of aerobic respiration) PMID:32631887
- TMN3 (Tmn3p): involved in, IGI with TMN2 PMID:20681974; IGI with EMP70 PMID:20681974; IMP PMID:20681974
- EMP70 (Emp70p): involved in, IGI with TMN3 PMID:20681974; IGI with TMN2 PMID:20681974; IMP PMID:20681974
- HHT1 (histone H3): involved in, IMP (part of aerobic respiration) PMID:32631887
- TMN2 (Tmn2p): involved in, IDA PMID:20681974; IGI with TMN3 PMID:20681974; IGI with EMP70 PMID:20681974
- CUP2 (Cup2p): involved in, IBA
- SCO2 (putative thioredoxin peroxidase SCO2): involved in, IEA
- MAC1 (Mac1p): involved in, IMP PMID:8262047; IMP PMID:9211922; IBA
- FET3 (ferroxidase FET3): involved in, IDA (has input copper(1+)) PMID:14623105
- VMA3 (H(+)-transporting V0 sector ATPase subunit c): involved in, IMP PMID:9434348
- SCO1 (Cu-binding protein SCO1): involved in, IEA
- CTR2 (low-affinity Cu transporter): involved in, IMP PMID:23450501
- PIC2 (Cu/Pi carrier): involved in, IMP PMID:23846699
- SOD1 (superoxide dismutase SOD1): involved in, IMP PMID:8530401
